# cornea plana

Organism: Xenopus laevis
Source: Alliance of Genome Resources disease annotations
Evidence codes: IEA electronic annotation

A corneal disease that is characterized by a flat cornea where the radius of curvature is less than 43 D.

Associated genes (2):
- kera.L (keratocan L homeolog): implicated via orthology, IEA based on KERA (Hsa)
- kera.S (keratocan S homeolog): implicated via orthology, IEA based on KERA (Hsa)

Identifier: DOID:0060287
Synonyms: flat cornea
Parent terms: is a corneal disease
